Organism: Drosophila melanogaster
Source: Gene Ontology annotations
Aspect: biological process
Evidence codes: IMP mutant phenotype

Genes annotated directly (2):
- mfrn (mitoferrin): involved in, IMP PMID:25841783
- Zip99C (Zinc/iron regulated transporter-related protein 99C): involved in, IMP PMID:25006035

GO term: multicellular organismal-level iron ion homeostasis
A chemical homeostatic process involved in the maintenance of a steady state level of iron within extracellular body fluids, such as blood, xylem or phloem, of a multicellular organism. This is distinct from maintenance of cellular homeostasis, which occurs within a cell.
Identifier: GO:0060586
Synonyms: multicellular organismal iron ion homeostasis
Parent terms: is a monoatomic cation homeostasis; is a inorganic ion homeostasis; is a multicellular organismal-level chemical homeostasis
